CSRNP3 (cysteine and serine rich nuclear protein 3)
Homo sapiens, ChEA3 tissue library, prostate

Content: genes co-expressed with the factor in samples of this tissue

Co-expressed genes (300):
PTPN4, MYO7B, ANKAR, OXNAD1, PLCL2, ZNF197, WDR48, CARF, WDFY1, CLASP2, ST6GAL2, CAPN7, RASSF8, SNRK, COL6A6, CATSPERT, ORC2, CENPC, RNF180, SOCS5, ZNF860, PPP4R3B, PPP2R3A, MARCHF7, CHML,
CDH11, PPIP5K2, CLHC1, SLIT2, PAK3, CNIH3, ATF2, PGAP1, SCRN3, ANKRD28, POFUT3, SYT16, NBAS, PHACTR3, ARHGAP31, FAM171B, CD302, TFF2, COL5A2, ALS2, LNPK, CRYBG3, ZPBP2, QTMAN, EXOG,
PROKR1, TRAK2, UBR3, WDR33, RBSN, VAMP4, RMDN2, ARL5A, INPP4A, PRKD3, CCDC66, ACVR2B, SH3RF3, ITGA4, SF3B1, FEZ2, FIGN, DNM3, SPAG16, TNIK, GPATCH2, MAP3K2, PLCL1, AFG2A, PUS7L,
AKAP19, SOS1, ZNF501, PDE1C, ZFHX4, ZRANB3, ARHGAP15, GAB1, ZNF660, FTOP1, FER, ATG16L1, EPC2, HTR2B, NHLH2, CCRL2, CCR5, ESPNL, NRP1, SHISA3, PCNX4, CLEC4F, APLF, LTBP1, DNAH14,
RFX8, CCNT2, RNF182, ZNF17, BNC2, KCNK2, ASAH2B, ZNF365, CDK15, RBMS3, TRPS1, ADGRF3, SRBD1, DCAF17, GRPR, TASOR, TACR1, DHX57, CEP170, OXER1, IL17RD, RBM43, CXCR2P1, ZNF804A, RGS7BP,
ZNF124, CIMIP2C, NEFL, ZNF616, ZNF441, ANKRD44, LY75, ATP5F1AP10, KLF12, FAM78B, TSLIG2, HOXD3, PHF20L1, M1AP, ABCG5, ASB14, ZNF852, SLC9C2, MARCHF1, KLHL3, RP11-694I15.7, NDUFAF4P3, CCR3, ICOS, AC004980.9,
CLOCK, KCTD18, ANKRD53, RIF1, TMEM169, EIF2AK2, DENND6A, ZKSCAN8, RP11-646I6.3, RICTOR, SLC4A10, NXNL2, SLC6A1, ZNF451, DDHD1, GPR55, IQCJ, ECEL1, SNTG2, GJC2, ASPRV1, NES, SENP5, GXYLT2, ORMDL1,
CXCR6, ATM, AP000705.8, CPN2, PRRX1, ICA1L, RAPGEF4, CATSPERE, HNMT, EML4, ZNF619, FBXL2, CEP85L, METTL14, AC008810.1, AL135745.1, SP3, PREX2, ADH4, SLC4A7, HYCC2, ZNF551, AC079807.3, CCDC148, RPE,
MTND5P14, GPRIN3, AC097359.2, ZEB2, FMO3, SDCCAG8, CBR4, GPLD1, PGBD2, DNAJB14, HMGB1P31, ITGA1, SUMF1, PMS1, POMC, TTC3, RP11-724O16.1, CNRIP1, ETAA1, TMEM106B, ST3GAL6, RCOR3, ABCA10, ZNF35, RP11-289A15.1,
GCKR, MBNL1, LSM11, CSMD3, WDR35, MBD5, XXCOS-LUCA11.5, OR7E91P, RP11-111H13.1, SLC35F5, RAB5A, CRBN, FBXW7, DRC1, FCRLA, SLC4A5, HOXD4, CDC42BPA, CDH6, CCDC39, NDST4, TMC2, MOB1B, TRIM67, USF3,
RP11-401N16.2, FABP9, TAMM41, MAP3K19, PABPC4L, MAP4K4, CLDN14, TIGIT, C2orf15, CDK4P1, ITPRID1, ATP2B2, OR2W3, BMPR2, MTND5P25, ABCA6, SHC4, PCDH18, ZNF836, CYTIP, PRDM5, C1QTNF7, NLRC4, ZNF620, RP11-629F19.1,
CHRNA1, AC000367.1, CHN1, PLCD4, CBLB, SBSPON, NBN, CD180, PRDM7, USH2A, BRWD1, LYG1, CEP68, ZNF91, RHOQ, MCTP1, PLB1, FASLG, MATN3, NPHP1, GRIA1, RABGAP1L, AC012513.4, SNORC, GYPE
